Disease: hereditary spastic paraplegia 91
Species: Rattus norvegicus
Database: Alliance of Genome Resources disease annotations
Description: A hereditary spastic paraplegia that has material basis in heterozygous mutation in the SPTAN1 gene on chromosome 9q34.
Identifier: DOID:0070643
Synonyms: autosomal dominant spastic paraplegia 91; autosomal dominant spastic paraplegia 91 with or without cerebellar ataxia; SPG91
Parent terms: is a autosomal dominant disease; is a hereditary spastic paraplegia
Evidence codes: IEA electronic annotation

Associated genes (1):
- Sptan1 (spectrin, alpha, non-erythrocytic 1): implicated via orthology, IEA based on SPTAN1 (Hsa)
